Organism: Homo sapiens
Source: Enrichr library Rummagene transcription factors
Set type: gene sets mined from supplementary tables of open-access papers
Resource: https://rummagene.com/

Genes (30):
HNRNPU, PHLPP1, ZC3HAV1, UGCG, MBNL1, MEF2C, GNAQ, EMB, GFI1, BCL11A, ABHD15, SATB1, ZMYND11, BAZ2B, FOXP1, PTEN, MYB, ZNF516, CPEB2, SFMBT2, BAHCC1, RREB1, FGL2, PARP8, IGF2BP2,
CSMD3, MEIS1, RUNX1, ZEB2, PHF10

Gene set: PMC5263239-mmc2.xls-Zhu 2016 - MLL-AF4-Spreading Targets Gene Names 33 Unique KMT2A
Study: PMC5263239
